N-methyltransferase Activity (GO:0008170)
Homo sapiens, Enrichr library GO Molecular Function 2026

Set type: genes annotated to a Gene Ontology molecular function
Resource: http://www.geneontology.org/

Genes (30):
- CARNMT1 (carnosine N-methyltransferase 1)
- CSKMT (citrate synthase lysine methyltransferase)
- DIMT1 (DIM1 rRNA methyltransferase and ribosome maturation factor)
- FDXACB1 (ferredoxin-fold anticodon binding domain containing 1)
- GNMT (glycine N-methyltransferase)
- HEMK1 (HemK methyltransferase 1, mitochondrial release factors N(5)-glutamine)
- HEMK2 (HemK methyltransferase 2, ETF1 glutamine and histone H4 lysine)
- HNMT (histamine N-methyltransferase)
- INMT (indolethylamine N-methyltransferase)
- KMT5A (lysine methyltransferase 5A)
- METTL15 (methyltransferase 15, mitochondrial 12S rRNA N4-cytidine)
- METTL18 (methyltransferase 18, RPL3 N3(tau)-histidine)
- METTL5 (methyltransferase 5, N6-adenosine)
- METTL9 (methyltransferase 9, His-X-His N1(pi)-histidine)
- NNMT (nicotinamide N-methyltransferase)
- PEMT (phosphatidylethanolamine N-methyltransferase)
- PNMT (phenylethanolamine N-methyltransferase)
- PRMT1 (protein arginine methyltransferase 1)
- RNMT (RNA guanine-7 methyltransferase)
- SETD3 (SET domain containing 3, actin N3(tau)-histidine methyltransferase)
- SETD9 (SET domain containing 9)
- SMYD2 (SET and MYND domain containing 2)
- SPOUT1 (SPOUT domain containing methyltransferase 1)
- TFB1M (transcription factor B1, mitochondrial)
- TFB2M (transcription factor B2, mitochondrial)
- THUMPD3 (THUMP domain 3 tRNA guanosine methyltransferase)
- TRMT1 (tRNA methyltransferase 1)
- TRMT11 (tRNA methyltransferase 11)
- TRMT1L (tRNA methyltransferase 1L)
- ZCCHC4 (zinc finger CCHC-type containing 4)
